GO term: benzodiazepine receptor binding
Species: Bos taurus
Database: Gene Ontology annotations
Description: Binding to a peripheral benzodiazepine receptor (PBR).
Identifier: GO:0030156
Parent terms: is a signaling receptor binding
Aspect: molecular function
Evidence codes: IBA biological aspect of ancestor; IEA electronic annotation

Genes annotated directly (2):
- RIMBP3B (RIMS binding protein 3B): enables, IBA
- TSPOAP1 (TSPO associated protein 1): enables, IEA
